Organism: Homo sapiens
Source: Harmonizome dataset PFOCR Pathway Figure Associations 2024
Set type: pathway
Association: protein-pathway associations extracted from figures in published literature
Measurement: association by literature curation

Genes (13):
- IRAK4 (interleukin 1 receptor associated kinase 4)
- IRF3 (interferon regulatory factor 3)
- MYD88 (MYD88 innate immune signal transduction adaptor)
- TIRAP (TIR domain containing adaptor protein)
- TLR1 (toll like receptor 1)
- TLR2 (toll like receptor 2)
- TLR3 (toll like receptor 3)
- TLR4 (toll like receptor 4)
- TLR5 (toll like receptor 5)
- TLR6 (toll like receptor 6)
- TLR7 (toll like receptor 7)
- TLR9 (toll like receptor 9)
- TRAF6 (TNF receptor associated factor 6)

Gene set: PMC2633625__F2
Toll-like receptors in skin (Pathway Figure Optical Character Recognition, )
Study: PMC2633625
Link: https://pfocr.wikipathways.org/figures/PMC2633625__F2.html
